Organism: Drosophila melanogaster
Source: FlyBase gene groups

Members (2):
- Slc45-1 (Solute carrier family 45 member 1)
- lovit (loss of visual transmission)

Gene group: Slc45 family of sucrose transporters (SLC45)
Identifier: FBgg0000658
Parent terms: subgroup of Transmembrane carrier proteins (SLC)
